# Mendelian susceptibility to mycobacterial diseases due to partial IRF8 deficiency

Organism: Homo sapiens
Source: Orphanet rare diseases and associated genes

Mendelian susceptibility to mycobacterial diseases (MSMD) due to partial IRF8 (interferon regulatory factor 8) deficiency is a rare genetic variant of MSMD characterized by a selective susceptibility to relatively mild infections with bacillus Calmette-Guérin (BCG)..

Associated genes (1):
- IRF8 (interferon regulatory factor 8): disease-causing germline mutation(s)

Identifier: ORPHA:319600
Parent terms: is a Autosomal dominant mendelian susceptibility to mycobacterial diseases due to a partial deficiency
